Abnormality Of Blood And Blood-Forming Tissues
Homo sapiens, Harmonizome dataset DisGeNET Gene-Disease Associations

An abnormality of the hematopoietic system. (Human Phenotype Ontology, HP_0001871)

Link: https://www.disgenet.org/browser/0/1/0/C0850715
Set type: disease
Association: gene-disease associations curated from genetic association studies
Measurement: genetic association by data aggregation from genome-wide association and other genetic association studies

Genes (23):
- ABHD5 (abhydrolase domain containing 5, lysophosphatidic acid acyltransferase)
- ATRX (ATRX chromatin remodeler)
- CARD9 (caspase recruitment domain family member 9)
- CCND1 (cyclin D1)
- CD244 (CD244 molecule)
- CIITA (class II major histocompatibility complex transactivator)
- CLDN1 (claudin 1)
- CYP2A6 (cytochrome P450 family 2 subfamily A member 6)
- CYP2C9 (cytochrome P450 family 2 subfamily C member 9)
- CYP4V2 (cytochrome P450 family 4 subfamily V member 2)
- F9 (coagulation factor IX)
- FIG4 (FIG4 phosphoinositide 5-phosphatase)
- GLB1 (galactosidase beta 1)
- IKZF1 (IKAROS family zinc finger 1)
- IL10 (interleukin 10)
- LIG4 (DNA ligase 4)
- MPO (myeloperoxidase)
- NFKBIL1 (NFKB inhibitor like 1)
- PADI4 (peptidyl arginine deiminase 4)
- PTPN22 (protein tyrosine phosphatase non-receptor type 22)
- SLC22A4 (solute carrier family 22 member 4)
- TPMT (thiopurine S-methyltransferase)
- VKORC1 (vitamin K epoxide reductase complex subunit 1)
